MP_DECREASED_ENERGY_EXPENDITURE
Mus musculus, MSigDB 2026.2.Mm, Mammalian Phenotype Ontology

decrease in the number of calories used per unit time or increase in weight gain for a given amount of food eaten

Exact source: MP:0004890

Members (113):
- Mir10b (microRNA 10b)
- Adipor1 (adiponectin receptor 1)
- Khk (ketohexokinase)
- Ffar4 (free fatty acid receptor 4)
- Eepd1 (endonuclease/exonuclease/phosphatase family domain containing 1)
- Trp53inp1 (transformation related protein 53 inducible nuclear protein 1)
- Fhip2b (FHF complex subunit HOOK interacting protein 2B)
- Mmp19 (matrix metallopeptidase 19)
- Adipoq (adiponectin, C1Q and collagen domain containing)
- C1ql4 (complement component 1, q subcomponent-like 4)
- Serpina3c (serine (or cysteine) peptidase inhibitor, clade A, member 3C)
- Htr2c (5-hydroxytryptamine (serotonin) receptor 2C)
- Apoc3 (apolipoprotein C-III)
- Pomc (pro-opiomelanocortin-alpha)
- Neu2 (neuraminidase 2)
- Clock (clock circadian regulator)
- Letmd1 (LETM1 domain containing 1)
- Il18 (interleukin 18)
- Sik2 (salt inducible kinase 2)
- Vcp (valosin containing protein)
- Osmr (oncostatin M receptor)
- Sim1 (single-minded family bHLH transcription factor 1)
- Npbwr1 (neuropeptides B/W receptor 1)
- C2cd5 (C2 calcium-dependent domain containing 5)
- Fabp2 (fatty acid binding protein 2, intestinal)
- Prdx5 (peroxiredoxin 5)
- Pnliprp1 (pancreatic lipase related protein 1)
- Bscl2 (BSCL2 lipid droplet biogenesis associated, seipin)
- Becn2 (beclin 2)
- Opn3 (opsin 3)
- Akr1b7 (aldo-keto reductase family 1, member B7)
- Hilpda (hypoxia inducible lipid droplet associated)
- Sirt3 (sirtuin 3)
- Lep (leptin)
- Prlh (prolactin releasing hormone)
- Gt(ROSA)26Sor (gene trap ROSA 26, Philippe Soriano)
- Leap2 (liver-expressed antimicrobial peptide 2)
- Fto (FTO alpha-ketoglutarate dependent dioxygenase)
- Pik3c2g (phosphatidylinositol-4-phosphate 3-kinase catalytic subunit type 2 gamma)
- Ccl2 (C-C motif chemokine ligand 2)
- Esr1 (estrogen receptor 1 (alpha))
- Lta (lymphotoxin A)
- Nmur2 (neuromedin U receptor 2)
- Gpr45 (G protein-coupled receptor 45)
- Slc30a8 (solute carrier family 30 (zinc transporter), member 8)
- Dip2a (disco interacting protein 2 homolog A)
- Bbs12 (Bardet-Biedl syndrome 12)
- Xaf1 (XIAP associated factor 1)
- Npy5r (neuropeptide Y receptor Y5)
- Lepr (leptin receptor)
- Pcsk1 (proprotein convertase subtilisin/kexin type 1)
- Npy2r (neuropeptide Y receptor Y2)
- Lcn2 (lipocalin 2)
- Sln (sarcolipin)
- Nlrp3 (NLR family, pyrin domain containing 3)
- Gpr26 (G protein-coupled receptor 26)
- Cyp4x1 (cytochrome P450, family 4, subfamily x, polypeptide 1)
- Kdm3a (lysine (K)-specific demethylase 3A)
- Aida (axin interactor, dorsalization associated)
- 2010003K11Rik (RIKEN cDNA 2010003K11 gene)
- Nadk2 (NAD kinase 2, mitochondrial)
- Ndufa1 (NADH:ubiquinone oxidoreductase subunit A1)
- Ces1g (carboxylesterase 1G)
- Tmem18 (transmembrane protein 18)
- Alkbh7 (alkB homolog 7)
- Bco1 (beta-carotene oxygenase 1)
- Mc3r (melanocortin 3 receptor)
- Crtc1 (CREB regulated transcription coactivator 1)
- Gdf15 (growth differentiation factor 15)
- Rapgef3 (Rap guanine nucleotide exchange factor (GEF) 3)
- Atp5if1 (ATP synthase inhibitory factor subunit 1)
- Snap25 (synaptosomal-associated protein 25)
- Ctf1 (cardiotrophin 1)
- Fbn1 (fibrillin 1)
- Adra1b (adrenergic receptor, alpha 1b)
- Oma1 (OMA1 zinc metallopeptidase)
- Igf2bp2 (insulin-like growth factor 2 mRNA binding protein 2)
- Nsun2 (NOL1/NOP2/Sun domain family member 2)
- Ppa1 (pyrophosphatase (inorganic) 1)
- Npffr2 (neuropeptide FF receptor 2)
- Otud3 (OTU domain containing 3)
- Npy1r (neuropeptide Y receptor Y1)
- Ceacam2 (CEA cell adhesion molecule 2)
- Ddit3 (DNA-damage inducible transcript 3)
- Scg3 (secretogranin III)
- Tbc1d4 (TBC1 domain family, member 4)
- Ncor2 (nuclear receptor co-repressor 2)
- Tlr5 (toll-like receptor 5)
- Cbl (Cbl proto-oncogene)
- Ptgs2 (prostaglandin-endoperoxide synthase 2)
- Gyg1 (glycogenin 1)
- Nucks1 (nuclear casein kinase and cyclin-dependent kinase substrate 1)
- Gpr101 (G protein-coupled receptor 101)
- Foxo1 (forkhead box O1)
- Dcaf11 (DDB1 and CUL4 associated factor 11)
- Gfral (GDNF family receptor alpha like)
- Fndc5 (fibronectin type III domain containing 5)
- Socs2 (suppressor of cytokine signaling 2)
- Pon3 (paraoxonase 3)
- Dnmt3a (DNA methyltransferase 3A)
- Ccdc198 (coiled-coil domain containing 198)
- Tnf (tumor necrosis factor)
- Ppara (peroxisome proliferator activated receptor alpha)
- Selenov (selenoprotein V)
- Csf2 (colony stimulating factor 2 (granulocyte-macrophage))
- Npy6r (neuropeptide Y receptor Y6)
- Mc4r (melanocortin 4 receptor)
- Ank2 (ankyrin 2, brain)
- Wdr13 (WD repeat domain 13)
- Tyk2 (tyrosine kinase 2)
- Cartpt (CART prepropeptide)
- Prkab2 (protein kinase, AMP-activated, beta 2 non-catalytic subunit)
- Ccar2 (cell cycle activator and apoptosis regulator 2)
